Acanthopagrus latus: curated Gene Ontology annotations
Source: UniProt-GOA
Evidence codes: ISS sequence or structural similarity

G protein-coupled receptor signaling pathway (biological process, GO:0007186)
- cga (Glycoprotein hormones alpha chain): involved in, ISS

positive regulation of steroid biosynthetic process (biological process, GO:0010893)
- cga: involved in, ISS

regulation of signaling receptor activity (biological process, GO:0010469)
- cga: involved in, ISS

follicle-stimulating hormone activity (molecular function, GO:0016913)
- cga: enables, ISS

extracellular region (cellular component, GO:0005576)
- cga: located in, ISS

follicle-stimulating hormone complex (cellular component, GO:0016914)
- cga: part of, ISS
